Relations of Homo sapiens SNN in curated interaction databases, through Pathway Commons

SNN interacts with BAG3 (BioGRID) [PMID 23824909]; C1orf131 (IntAct/BioGRID) [PMID 28514442]; HNRNPH1 (BioGRID) [PMID 26760575]; MTDH (IntAct/BioGRID) [PMID 28514442, 33961781]; TES (IntAct/BioGRID) [PMID 28514442, 33961781]; TMX1 (IntAct/BioGRID) [PMID 28514442, 33961781]; TRIM25 (BioGRID) [PMID 29117863].